TG(20:3n6/o-18:0/18:3(9Z,12Z,15Z))
Homo sapiens, Harmonizome dataset HMDB Metabolites of Enzymes

Link: http://www.hmdb.ca/metabolites/HMDB54006
Set type: metabolite
Association: protein-metabolite associations by manual literature curation
Measurement: association by literature curation

Genes (34):
APOA1, APOA4, APOA5, APOB, APOC3, APOE, CD36, CEL, CES1, CETP, CPT1A, CPT1B, CPT2, DGAT1, DGAT2, LIPA, LIPC, LIPE, LIPF, LIPG, LPL, MGLL, MOGAT1, MOGAT2, MOGAT3,
MTTP, P4HB, PLB1, PNLIP, PNLIPRP1, PNLIPRP2, PNPLA3, PNPLA4, SLC27A1
